# cilium disassembly (GO:0061523)

Organism: Mus musculus
Source: miEAA, GO Annotations indirect mature

microRNAs (9):
- mmu-miR-1192
- mmu-miR-17-5p
- mmu-miR-324-3p
- mmu-miR-328-3p
- mmu-miR-362-5p
- mmu-miR-495-3p
- mmu-miR-5110
- mmu-miR-541-5p
- mmu-miR-758-3p
